Organism: Homo sapiens
Source: Harmonizome

glutamate-cysteine ligase activity: GCLC, GCLM
  Catalysis of the reaction: L-cysteine + L-glutamate + ATP = L-gamma-glutamyl-L-cysteine + ADP + 2 H(+) + phosphate. (Gene Ontology, GO_0004357)
procollagen-proline 3-dioxygenase activity: P3H1, P3H2, P3H3
  Catalysis of the reaction: procollagen L-proline + 2-oxoglutarate + O2 = procollagen trans-3-hydroxy-L-proline + succinate + CO2. (Gene Ontology, GO_0019797)
plus-end directed microfilament motor activity: MYO10, MYO3A
  Catalysis of movement along a microfilament towards the plus end, coupled to the hydrolysis of a nucleoside triphosphate (usually ATP). The plus end of an actin filament is the end that preferentially adds actin monomers. (Gene Ontology, GO_0060002)
cp2 mannose-ethanolamine phosphotransferase activity: PIGG
  Catalysis of the reaction: ethanolamine phosphate + Man-alpha-(1,2)-Man-alpha-(1,2)-Man-alpha-(1,6)-R = Man-alpha-(1,2)-Man-alpha-6-P-EtN-(1,2)-Man-alpha-(1,6)-R; R is Man-alpha(1,4)-GlcNH2-inositol-PO4-lipid. This reaction is the transfer of ethanolamine phosphate to C6 of second mannose in the GPI lipid precursor CP2. (Gene Ontology, GO_0051267)
extracellular-glycine-gated chloride channel activity: GLRA1, GLRA2, GLRA3, GLRB
  Catalysis of the transmembrane transfer of a chloride ion by a channel that opens when extracellular glycine has been bound by the channel complex or one of its constituent parts. (Gene Ontology, GO_0016934)
aryl sulfotransferase activity: SULT1A1, SULT1A2, SULT1B1, SULT1C3
  Catalysis of the reaction: 3'-phosphoadenosine 5'-phosphosulfate + a phenol = adenosine 3',5'-bisphosphate + an aryl sulfate. (Gene Ontology, GO_0004062)
kinetochore binding: CENPE, CENPH, CLASP1, SPDL1
  Interacting selectively and non-covalently with a kinetochore, a proteinaceous structure on a condensed chromosome, beside the centromere, to which the spindle fibers are attached. (Gene Ontology, GO_0043515)
aldose 1-epimerase activity: GALM
  Catalysis of the reaction: alpha-D-glucose = beta-D-glucose. Also acts on L-arabinose, D-xylose, D-galactose, maltose and lactose. (Gene Ontology, GO_0004034)
complement component c4b receptor activity: CR1
  Combining with the C4b product of the classical complement cascade and transmitting the signal from one side of the membrane to the other to initiate a change in cell activity. (Gene Ontology, GO_0001861)
primary amine oxidase activity: AOC1, AOC2, AOC3, MAOA, MAOB, VCAM1
  Catalysis of the reaction: a primary amine + H2O + O2 = an aldehyde + NH3 + hydrogen peroxide. (Gene Ontology, GO_0008131)
leukotriene receptor activity: CYSLTR1, CYSLTR2, LTB4R, LTB4R2
  Combining with a leukotriene to initiate a change in cell activity. Leukotrienes are pharmacologically active substances with a set of three conjugated double bonds; some contain a peptide group based on cysteine. (Gene Ontology, GO_0004974)
sour taste receptor activity: PKD1L3, PKD2L1
  Combining with soluble sour compounds to initiate a change in cell activity. These receptors are responsible for the sense of sour taste. (Gene Ontology, GO_0033040)
calcidiol binding: GC
  Interacting selectively and non-covalently with calcidiol. (Gene Ontology, GO_1902118)
1-alkylglycerophosphocholine o-acyltransferase activity: LPCAT1
  Catalysis of the reaction: 1-alkyl-sn-glycero-3-phosphocholine + acyl-CoA = 1-alkyl-2-acyl-sn-glycero-3-phosphocholine + CoA. (Gene Ontology, GO_0047191)
n1-acetylspermidine:oxygen oxidoreductase (3-acetamidopropanal-forming) activity: PAOX
  Catalysis of the reaction: H(2)O + N(1)-acetylspermidine + O(2) = 3-acetamidopropanal + H(2)O(2) + putrescine. (Gene Ontology, GO_0052904)
pyroglutamyl-peptidase activity: PGPEP1
  Catalysis of the release of the N-terminal pyroglutamyl group from a peptide or protein. (Gene Ontology, GO_0016920)
thrombin receptor activity: F2R, F2RL1, F2RL2, F2RL3, GP1BA
  Combining with thrombin to initiate a G-protein mediated change in cell activity. A G-protein is a signal transduction molecule that alternates between an inactive GDP-bound and an active GTP-bound state. (Gene Ontology, GO_0015057)
ornithine carbamoyltransferase activity: OTC
  Catalysis of the reaction: carbamoyl phosphate + L-ornithine = phosphate + L-citrulline. (Gene Ontology, GO_0004585)
morphine receptor activity: OPRM1
  Combining with morphine (17-methyl-7,8-didehydro-4,5alpha-epoxymorphinan-3,6alpha-diol), and transmitting the signal across the membrane by activating an associated G-protein. (Gene Ontology, GO_0038047)
octanoyltransferase activity: CROT, LIPT2
  Catalysis of the transfer of an octanoyl (CH3-[CH2]6-CO-) group to an acceptor molecule. (Gene Ontology, GO_0016415)
n-acetylglucosaminyl-proteoglycan 4-beta-glucuronosyltransferase activity: EXT1, EXT2
  Catalysis of the reaction: N-acetyl-alpha-D-glucosaminyl-(1,4)-beta-D-glucuronosyl-proteoglycan + UDP-alpha-D-glucuronate = beta-D-glucuronosyl-(1,4)-N-acetyl-alpha-D-glucosaminyl-(1,4)-beta-D-glucuronosyl-proteoglycan + UDP. (Gene Ontology, GO_0050509)
thyroid-stimulating hormone receptor activity: PAX8, TSHR
  Combining with thyroid-stimulating hormone to initiate a change in cell activity. (Gene Ontology, GO_0004996)
blue light photoreceptor activity: CRY1, CRY2
  The function of absorbing and responding to electromagnetic radiation with a wavelength of approximately 400-470nm. The response may involve a change in conformation. (Gene Ontology, GO_0009882)
lactosylceramide alpha-2,3-sialyltransferase activity: ST3GAL5
  Catalysis of the reaction: cytolipin-H + CMP-N-acetylneuraminate = alpha-N-acetylneuraminyl-2,3-beta-D-galactosyl-1,4-beta-D-glucosylceramide + CMP. Alpha-N-acetylneuraminyl-2,3-beta-D-galactosyl-1,4-beta-D-glucosylceramide is also known as GM3. (Gene Ontology, GO_0047291)
thioredoxin-disulfide reductase activity: NXN, TXNDC2, TXNRD1, TXNRD2, TXNRD3
  Catalysis of the reaction: NADP(+) + thioredoxin = H(+) + NADPH + thioredoxin disulfide. (Gene Ontology, GO_0004791)
arginine deiminase activity: PADI4
  Catalysis of the reaction: L-arginine + H2O = L-citrulline + NH3. (Gene Ontology, GO_0016990)
thiopurine s-methyltransferase activity: OCLN, TPMT
  Catalysis of the reaction: S-adenosyl-L-methionine + a thiopurine = S-adenosyl-L-homocysteine + a thiopurine S-methylether. (Gene Ontology, GO_0008119)
ceramide cholinephosphotransferase activity: SGMS1, SGMS2
  Catalysis of the reaction: CDP-choline + ceramide = CMP + H(+) + sphingomyelin. (Gene Ontology, GO_0047493)
cysteamine dioxygenase activity: ADO
  Catalysis of the reaction: cysteamine + O(2) = H(+) + hypotaurine. (Gene Ontology, GO_0047800)
alpha-l-arabinofuranosidase activity: OTOG
  Catalysis of the hydrolysis of terminal non-reducing alpha-L-arabinofuranoside residues in alpha-L-arabinosides. (Gene Ontology, GO_0046556)

Collection: GO Molecular Function Annotations 2015
